# ZNF44 (zinc finger protein 44)

Organism: Homo sapiens
Source: ChEA3 tissue library, heart
Content: genes co-expressed with the factor in samples of this tissue

Co-expressed genes (300):
ZNF790, INO80D, FAM13A, ZNF333, ZNF546, CDKL5, KAT6B, MTO1, ZNF549, SCAND2P, RP11-1023L17.1, GPATCH2L, DMAC2L, HYCC2, ZNF529, ZNF595, ZNF141, SLC13A4, RP3-449O17.1, ZNF780B, CREB1, APOL4, CAPS2, TTC21B, LONP2,
ZNF736, CCDC171, DPY19L2P2, ZNF615, CTD-2554C21.2, EDRF1, C12orf60, PEX1, PUS7L, GANC, METTL15, SETMAR, EPC1, IYD, CCT6A3P, ZNF793, KRABD5, MCPH1, TPH2, ZNF573, ZNF429, ZNF717, BCLAF3, NMNAT1, PCDHB11,
MORC3, EFCAB6, ZNF543, SLC25A16, FANCC, SIGLEC8, CA5B, GSTO2, ZNF548, ZNF37BP, MIA2, ZNF721, ACKR2, SPATA17, ZNF283, ARHGAP11B, HSD17B2, IGFL4, SRGAP3, KCNB1, FAM227A, ZNF519, ARL17B, ZNF470, ZBTB25,
RRN3P1, ZNF17, STARD13, ZNF586, KIAA2012, THAP9, ZNF829, ZNF26, ACVR2A, HDAC9, FAM47E, EFCAB13, NPHP3-ACAD11, CUL5, SMIM8, DENND6A, TULP4, EFHC1, RDH16, POLK, ZNF776, MAGI2, MYO9A, ZBTB35, RP11-74M13.4,
SSTR2, STX17, ALG14, ASXL2, USH2A, CECR7, DTWD1, KRT18P31, LINC00680, DLEU1, PRR4, QTMAN, GK, ZNF75D, MTERF1, HERC1, RP11-252A24.2, ZNF37A, RPSAP36, RP11-226E21.4, SUZ12P1, SLC16A10, LRRC37A15P, GDPGP1, ZNF680,
CCDC148, EFR3B, NSUN3, ZNF273, RP11-308D16.2, NPAP1, ARK2N, HELB, RP11-705C15.2, CACNB2, TRIM52, BMS1P1, ZSCAN5A, EFCAB3, DISC1, RP11-9J18.1, ZNF483, TLN2, ZNF674, TIMM23B, ZNF433, PFN1P2, KLRD1, ERCC6L2, ZNF154,
DNAI4, ZNF527, ZNF701, RP5-1021I20.4, ZNF490, GUSBP1, WDFY3, ZNF442, SMG1P1, RAB11FIP2, SLC12A6, GOLGA8R, FBXO25, ABCB4, ZNF788P, NAALADL2, ZNF562, HNRNPA1P54, IFT38, RP11-455G16.1, RICTOR, BIRC6, METTL6, ZNF268, SHISA9,
ZNF254, CNKSR3, BTBD3, DET1, ZBTB1, ZNF225, KIF27, ZRANB1, ATAD2B, POLR1HASP, RP11-33B1.1, LY9, DNM1P46, RP11-646I6.3, ZNF81, ZNF880, ZSCAN30, SMIM31, KIF6, CRPPA, SRGAP1, MTRFR, ANKRD18A, CCDC30, USP3,
ANKRD36C, THUMPD3, STXBP4, PXMP4, ZNF91, UTS2B, RP11-153M7.3, KRT18P57, RP11-47I22.4, AL023806.1, KRIT1, ZNF493, ZNF14, DLG2, SYNJ2BP, HYDIN, HTRA4, RP11-453N18.1, ZNF304, AP000347.2, CARINH, AKR1B15, GUCY1A2, CATSPER2, NCMAP,
CFAP44, XKR4, MED6, DMXL2, ZBTB8B, ATOSA, ZNF248, AP000769.1, ZNF559-ZNF177, ERVW-1, MKLN1, ITGA9, ZNF570, RP11-98J23.2, USP8, ZNF805, AKAP13, MTHFD2L, OPRD1, NBPF12, MFAP3, MBOAT1, ADAM32, ZNF791, LRRC37A4P,
FCRL3, RP11-568K15.1, RASGEF1B, CSNK1A1P1, ARMCX4, CEP152, SCART1, WRN, NAF1, EFCAB5, RALGPS1, ADCY10P1, MCM9, MPV17L, AC000367.1, CTD-2026D20.3, ZNF563, ZNF480, ZNF774, DOP1A, LRRC37B, GUSBP9, DNAJC27, NUGGC, MIER3,
DIS3L, SLC22A25, RAD52, ZNF256, TMEM33, HLA-L, CCR4, SMG1P5, TBC1D32, SZT2, STK3, GTF2IP7, WDR89, SUGT1, TEX35, C4BPB, ZNF551, TAOK1, DYNAP, ZFX, ZNF426, ALPK1, SMG1P3, ZNF780A, TPRXL
